# chitin disaccharide deacetylase activity

Organism: Escherichia coli K-12
Source: Gene Ontology annotations
Aspect: molecular function
Evidence codes: EXP inferred from experiment; IEA electronic annotation

Catalysis of the reaction: H2O + N,N'-diacetylchitobiose = acetate + N-acetyl-beta-D-glucosaminyl-(1->4)-D-glucosamine.

Genes annotated directly (1):
- chbG (chitooligosaccharide monodeacetylase ChbG): enables, EXP PMID:22797760; IEA

Identifier: GO:0036311
Parent terms: is a hydrolase activity, acting on carbon-nitrogen (but not peptide) bonds, in linear amides
